GO term: myosin tail binding
Species: Mus musculus
Database: Gene Ontology annotations
Description: Binding to the tail region of a myosin heavy chain.
Identifier: GO:0032029
Parent terms: is a myosin heavy chain binding
Aspect: molecular function
Evidence codes: IEA electronic annotation; ISO sequence orthology

Genes annotated directly (2):
- Sptbn5 (spectrin beta, non-erythrocytic 5): enables, IEA; ISO PMID:23704327
- Ush1c (USH1 protein network component harmonin): enables, ISO PMID:23704327
